# signet ring cell adenocarcinoma

Organism: Homo sapiens
Source: Harmonizome dataset DISEASES Text-mining Gene-Disease Association Evidence Scores
Set type: disease
Association: gene-disease associations from automated text-mining of biomedical literature
Measurement: association by text-mining

An adenocarcinoma that derives_from epithelial cells originating in glandular tissue, which have signet ring appearance. (Human Disease Ontology, DOID_3493)

Genes (106):
- MUC2 (mucin 2, oligomeric mucus/gel-forming)
- CDH1 (cadherin 1)
- MUC5B (mucin 5B, oligomeric mucus/gel-forming)
- MUC6 (mucin 6, oligomeric mucus/gel-forming (gene/pseudogene))
- KRT20 (keratin 20)
- KRT7 (keratin 7)
- FGF6 (fibroblast growth factor 6)
- SRC (SRC proto-oncogene, non-receptor tyrosine kinase)
- TMEM207 (transmembrane protein 207)
- PIP (prolactin induced protein)
- MUC1 (mucin 1, cell surface associated)
- CDX2 (caudal type homeobox 2)
- TUB (TUB bipartite transcription factor)
- SERPINB3 (serpin family B member 3)
- KRT8 (keratin 8)
- CLDN18 (claudin 18)
- KLF7 (KLF transcription factor 7)
- TRAK1 (trafficking kinesin protein 1)
- COL14A1 (collagen type XIV alpha 1 chain)
- TP53 (tumor protein p53)
- TRIM47 (tripartite motif containing 47)
- RAB33A (RAB33A, member RAS oncogene family)
- MUC4 (mucin 4, cell surface associated)
- KRT5 (keratin 5)
- KLK3 (kallikrein related peptidase 3)
- WNT2B (Wnt family member 2B)
- CTSE (cathepsin E)
- ACP3 (acid phosphatase 3)
- STARD3 (StAR related lipid transfer domain containing 3)
- NOXO1 (NADPH oxidase organizer 1)
- CHRDL2 (chordin like 2)
- PGAP3 (post-GPI attachment to proteins phospholipase 3)
- WNT8B (Wnt family member 8B)
- NKX2-1 (NK2 homeobox 1)
- TCAP (titin-cap)
- TAP1 (transporter 1, ATP binding cassette subfamily B member)
- KRT14 (keratin 14)
- WNT2 (Wnt family member 2)
- KRAS (KRas proto-oncogene, GTPase)
- SLC2A1 (solute carrier family 2 member 1)
- SMUG1 (single-strand-selective monofunctional uracil-DNA glycosylase 1)
- PTPRB (protein tyrosine phosphatase receptor type B)
- LIN7A (lin-7 cell polarity scaffold A)
- NRAS (NRAS proto-oncogene, GTPase)
- PIR (pirin)
- SCGB2A1 (secretoglobin family 2A member 1)
- HDLBP (high density lipoprotein binding protein)
- JUP (junction plakoglobin)
- FAP (fibroblast activation protein alpha)
- TCEA1 (transcription elongation factor A1)
- EGFL7 (EGF like domain multiple 7)
- DNMT3L (DNA methyltransferase 3 like)
- WWTR1 (WW domain containing transcription regulator 1)
- ABL2 (ABL proto-oncogene 2, non-receptor tyrosine kinase)
- PLA2G2D (phospholipase A2 group IID)
- ATOH1 (atonal bHLH transcription factor 1)
- SLC25A18 (solute carrier family 25 member 18)
- HRAS (HRas proto-oncogene, GTPase)
- MACC1 (MET transcriptional regulator MACC1)
- CDKN2A (cyclin dependent kinase inhibitor 2A)
- ERBB2 (erb-b2 receptor tyrosine kinase 2)
- SYP (synaptophysin)
- ESR1 (estrogen receptor 1)
- GAST (gastrin)
- PPP1R1B (protein phosphatase 1 regulatory inhibitor subunit 1B)
- RORA (RAR related orphan receptor A)
- SDC1 (syndecan 1)
- NADK (NAD kinase)
- SP3 (Sp3 transcription factor)
- PDPN (podoplanin)
- CASP10 (caspase 10)
- CDH11 (cadherin 11)
- REG1A (regenerating family member 1 alpha)
- FUT4 (fucosyltransferase 4)
- EPCAM (epithelial cell adhesion molecule)
- RFC2 (replication factor C subunit 2)
- VEGFA (vascular endothelial growth factor A)
- MET (MET proto-oncogene, receptor tyrosine kinase)
- TAFAZZIN (tafazzin, phospholipid-lysophospholipid transacylase)
- MLH1 (mutL homolog 1)
- ERBB3 (erb-b2 receptor tyrosine kinase 3)
- CCL4L2 (C-C motif chemokine ligand 4 like 2)
- CCL4L1 (C-C motif chemokine ligand 4 like 1)
- CNN1 (calponin 1)
- MFGE8 (milk fat globule EGF and factor V/VIII domain containing)
- CXCL14 (C-X-C motif chemokine ligand 14)
- PTGER4 (prostaglandin E receptor 4)
- FHIT (fragile histidine triad diadenosine triphosphatase)
- PGC (progastricsin)
- CD8B (CD8 subunit beta)
- CD68 (CD68 molecule)
- CHGA (chromogranin A)
- ENO2 (enolase 2)
- IKZF3 (IKAROS family zinc finger 3)
- MAP2K3 (mitogen-activated protein kinase kinase 3)
- NAPSA (napsin A aspartic peptidase)
- CTNNB1 (catenin beta 1)
- RER1 (retention in endoplasmic reticulum sorting receptor 1)
- CALB2 (calbindin 2)
- WWOX (WW domain containing oxidoreductase)
- SMAD4 (SMAD family member 4)
- IGLV2-14 (immunoglobulin lambda variable 2-14)
- NDRG1 (N-myc downstream regulated 1)
- PDCD4 (programmed cell death 4)
- HNF4A (hepatocyte nuclear factor 4 alpha)
- PLA2G10 (phospholipase A2 group X)
